# bacteremia

Organism: Homo sapiens
Source: Harmonizome dataset GeneRIF Biological Term Annotations
Set type: biological term
Association: gene-biological term associations from literature-supported statements describing functions of genes
Measurement: association by literature curation

An infection that has as part bacteria located in the blood. (Infectious Disease Ontology, IDO_0000506)

Genes (23):
- CALCA (calcitonin related polypeptide alpha)
- CHI3L1 (chitinase 3 like 1)
- CRP (C-reactive protein)
- CXCL8 (C-X-C motif chemokine ligand 8)
- DEFB1 (defensin beta 1)
- DEFB103A (defensin beta 103A)
- DEFB4A (defensin beta 4A)
- FAS (Fas cell surface death receptor)
- FASLG (Fas ligand)
- IL10 (interleukin 10)
- IL1B (interleukin 1 beta)
- IL1RN (interleukin 1 receptor antagonist)
- IL6 (interleukin 6)
- LBP (lipopolysaccharide binding protein)
- MBL2 (mannose binding lectin 2)
- NOD2 (nucleotide binding oligomerization domain containing 2)
- NOS3 (nitric oxide synthase 3)
- PROC (protein C, inactivator of coagulation factors Va and VIIIa)
- PTX3 (pentraxin 3)
- SIRT1 (sirtuin 1)
- SUFU (SUFU negative regulator of hedgehog signaling)
- TLR2 (toll like receptor 2)
- TNF (tumor necrosis factor)
